intracellular triglyceride homeostasis
Drosophila melanogaster, Gene Ontology annotations

A homeostatic process involved in the maintenance of a steady state level of triglyceride within a cell.

Identifier: GO:0035356
Synonyms: cellular triglyceride homeostasis
Parent terms: is a intracellular chemical homeostasis; is a triglyceride homeostasis
Aspect: biological process
Evidence codes: IMP mutant phenotype

Genes annotated directly (2):
- snz (snazarus): involved in, IMP PMID:31422916
- FASN1 (Fatty acid synthase 1): involved in, IMP PMID:31422916
